microRNA set: cellular amino acid biosynthetic process
Species: Mus musculus
Database: miEAA, miRPathDB GO Biological process mature

microRNAs (1):
- mmu-miR-653-5p
